# decreased protein phosphorylation during cellular response to DNA damage

Organism: Schizosaccharomyces pombe
Source: PomBase single-locus phenotype annotations

A cellular process phenotype observed in the vegetative growth phase of the life cycle in which the phosphorylation of one or more specific proteins, or of specific protein sites, occurs to a lower extent than normal during a cellular response to a DNA damage stimulus.

Genes whose perturbation gives this phenotype (8):
- ssb1 (DNA replication factor A subunit Ssb1): ssb1-G78E (amino_acid_mutation, Not assayed or wild type, Electrophoretic mobility shift assay data) PMID:37200372; ssb1-1 (amino_acid_mutation, Not assayed or wild type, Western blot assay) PMID:37200372; rad11-D223Y (amino_acid_mutation, Not assayed or wild type, Electrophoretic mobility shift assay data) PMID:37200372; 2 more
- rad3 (ATR checkpoint kinase Rad3): rad3delta (deletion, Electrophoretic mobility shift assay data) PMID:37200372
- rad4 (BRCT domain protein Rad4): rad4-C13Y (amino_acid_mutation, Not assayed or wild type, Western blot assay) PMID:24663817; rad4-K56R (amino_acid_mutation, Not assayed or wild type, Western blot assay) PMID:24663817
- cds1 (replication checkpoint kinase cds1): cds1-Y352F (amino_acid_mutation, Not assayed or wild type, Western blot assay) PMID:19357077
- chk1 (protein kinase Chk1): chk1-S345A (amino_acid_mutation, Not assayed or wild type, Western blot assay) PMID:11553781; chk1-E472D (amino_acid_mutation, Not assayed or wild type, Western blot assay) PMID:23211746
- crb2 (DNA repair protein): crb2-2AQ (amino_acid_mutation, Not assayed or wild type, Western blot assay) PMID:22792081
- mre11 (Mre11 nuclease): mre11-H134S (amino_acid_mutation, Not assayed or wild type, Western blot assay) PMID:21931565
- set9 (histone lysine H4-K20 methyltransferase Set9): set9delta (deletion, Western blot assay) PMID:15550243

Identifier: FYPO:0002897
Synonyms: decreased protein phosphorylation during cellular response to DNA damage during vegetative growth; reduced protein phosphorylation during cellular response to DNA damage
Parent terms: is a decreased protein phosphorylation during vegetative growth
